Organism: Homo sapiens
Source: Enrichr library Reactome 2022
Set type: genes taking part in a curated pathway
Resource: https://reactome.org/download-data

Genes (9):
ITGA2, ITGB1, ITGA1, NRP1, ANK1, CHL1, HSPA8, CNTN6, ITGA10

Gene list: CHL1 Interactions R-HSA-447041
